Organism: Sus scrofa
Source: Gene Ontology annotations
Aspect: molecular function
Evidence codes: IBA biological aspect of ancestor; IEA electronic annotation

Genes annotated directly (4):
- ACOX1: enables, IEA
- ACOX2: enables, IEA
- ACOX3: enables, IEA
- ACOXL: enables, IEA; IBA

GO term: acyl-CoA oxidase activity
Catalysis of the reaction: a 2,3-saturated acyl-CoA + O2 = a (2E)-enoyl-CoA + H2O2.
Identifier: GO:0003997
Parent terms: is a oxidoreductase activity, acting on the CH-CH group of donors, oxygen as acceptor
Child terms with annotated genes: long-chain fatty acyl-CoA oxidase activity (2)
